Organism: Mus musculus
Source: Enrichr library Allen Brain Atlas
Set type: genes expressed above or below the brain average in a brain structure
Resource: http://www.brain-map.org/

Up-regulated or higher (301):
Gjc3, Wdr5, Far2, Mcat, Fez2, Surf6, Sipa1l3, Creb5, Bok, Cd14, Cpa3, Kcnj13, Dsg1a, Iqch, Slitrk6, Mark4, TMEM110-MUSTN1, Fam20c, Taf7l, Rnf182, Aldh6a1, Irf2, Brf2, Traip, Slc45a1,
Acsl3, Sh3bp5, Plch1, Adarb2, Pigm, Rap1b, Ppfibp1, Col22a1, Casz1, Setd7, Lef1, Glp2r, Syt9, Osr2, Khdc4, Cdk1, Ttc36, Grm1, Il7, Wnt5a, Mageb18, Csrp1, Megf11, Pstpip2, Ak4,
Usp26, Fkbp10, Foxi2, Thsd4, Kbtbd2, C16ORF92, Alg8, ZNF623, Prss35, Rbp2, OR7C2, Ezr, Atp1a4, Abhd16b, Reps2, Pakap, Sptlc2, Fcamr, Eml3, Trim59, Ero1b, Vegfa, Raver2, Gpr12, Smad6,
Krt12, Socs6, C18ORF8, Bmper, Ccbe1, Ddx25, Fem1c, Gdpd5, Mcoln2, Cdc14a, Rrp9, Cecr2, Pde7b, Npas4, Crybb3, Rgs9bp, Vangl1, Abhd12b, Ercc3, Lss, Manea, Fhdc1, Spata4, Slc10a3, Pnliprp2,
Galnt6, Lats2, Adamts15, Ulbp1, Nup37, Tcf7l2, Arpc5, Cnksr3, Slc30a8, Coq8a, Gbe1, Serpinb2, Pkp2, Tm7sf3, Samd5, Clic4, Tesmin, Coch, Vav1, Glrx2, Wdr36, Irf6, Tbc1d7, Ctrc, Nectin3,
Il7r, Rabgap1l, Trim65, Ppp4r4, LHFP, Tent5d, Fam163a, Zfat, Trps1, Ccdc134, CXORF65, Palld, St7, As3mt, Mageb5, ZNF616, Adamts19, Tex12, Pheta2, TAS2R4, Unc5c, Cyp11a1, Sult1c2, Ifng, Grik4,
Inpp1, Rgs16, Sap18, Grsf1, Gnpnat1, Tagap, Tmprss3, Or1j1, Nek1, Trim33, Wrn, Olig1, Rrs1, Antxrl, Tafa4, Blnk, S100g, Cacnb2, F2r, Olfml1, Pef1, Nme4, Krt27, Nhlrc2, Adarb1,
Omd, Themis, Naglu, Gzma, Vipr2, Npy2r, Apol6, Zfc3h1, Cdkn1b, Cetn1, Rnf168, Nup35, Rasgrp4, Rora, Irag1, Thpo, Ap1s3, Gale, Sap30bp, Nxt2, Tnnt1, C3ORF18, Ush2a, Rorb, Ppp1r3g,
Pspn, Lefty2, Rell1, Rerg, Slc9a1, Sema6a, Adgrf5, Rab37, Pnpla1, Chchd5, She, Crim1, Sh3d19, Secisbp2l, Pir, Nkpd1, Tnfaip8l3, Vegfc, Dlat, Itih2, Isl1, Iah1, Igfals, Lrrtm1, Fign,
Acsl4, Wdr62, Pgm5, Nipa1, Uhrf2, Hsd17b12, Slc12a2, Inpp4b, Ankmy1, Myo1d, Slc16a8, Tab2, Prkcd, Tprg1, Kcns3, Sra1, Tbc1d1, Crls1, Rasl11a, Tcn2, Arhgef26, Camk1d, Gabrd, Mgat4a, Scin,
P2rx7, Ptpn3, Ptchd3, Slc23a1, Ppard, P2rx1, Gpx1, Lnx1, Stard9, Cdc14b, Ckap4, Plekhg1, CHST6, Il13ra2, Lancl3, Zfp804a, Ptpn4, Borcs5, Clpx, Hr, Nudt7, Slamf1, Ogfrl1, Or2t1, Lrrc8a,
Lrtm2, Trp73, Lrrc38, Gjc1, Cldn16, Zscan29, Vav3, Wfdc2, Polr2g, Vcl, Mindy3, Il17re, Mrpl1, Opn3, Stk24, Plekha7, Ramp3, Aif1, Fryl, Scarb1, Mtrr, Gabra5, Shisal1, Spz1, Cfap70,
Extl3

Down-regulated or lower (300):
Bank1, Col2a1, Grp, Jpt1, Rpap1, Nudcd2, Cd80, Tmed1, Ubash3a, Ccdc15, Scamp3, Cyp1a1, Nudt16, Pnlip, Cldn12, Txndc17, KIAA1462, Isg15, Dmbx1, Dkk4, Zmpste24, Ccdc180, Dnaaf5, Tbc1d23, H13,
Atoh1, Ptcra, Hexim2, Rpa2, Hspa13, Nfkb2, Mvk, C3ORF67, Dpysl5, Ankfn1, Fgf23, Klf7, Ndufb4, MGC50722, C3ORF58, Cdkn1a, N4bp1, Dtx1, Yars2, Kdelr2, Ttc7, Rpl3l, DYNLT1, Grb2, Nme5,
Klhl1, Syt4, Fxyd5, Lrrc4b, Slc5a2, Vill, Mmp7, Trim56, Ccl11, Sh2b2, Tcf21, Herc4, Grb7, Xirp2, Itga10, Pdgfd, Usp50, Rubcnl, Grm2, Tnni3, Nog, Cimip2b, Casp14, Dll4, Pla2g4a,
C10ORF32, Mapk12, Socs3, Eid2b, Patz1, Cxcr2, Epo, Tcerg1l, Phox2a, Wdfy4, Tspan32, Cxcl3, Slc19a2, Slc26a8, Impdh1, Slpi, Cd300ld, Adcyap1, Ddit4l, Acrbp, Spaca3, Tmem132d, Ppih, Wdr46, Chpt1,
Otx1, Hnmt, Ube2l6, Cntnap4, Sigirr, Adam33, Zbtb24, Lsm10, Lair1, Lin28b, Jund, Prpsap2, Gp1bb, Tyms, Aldob, Slc5a1, Angptl3, Gpx5, Drc3, C2ORF42, Slc35b2, Mrpl19, Crh, Abhd11, Slc7a6os,
Isg20, Ahctf1, Tmem50a, Axin1, Cst7, Pamr1, Lsm12, Gnai3, Bpi, Gabrq, Avpr1a, Gpr85, Tacr3, Slc25a24, Cpne1, Dmtf1, Myo10, Vezf1, Rfc3, Gtse1, Ebf2, Casp3, Aqp2, Rgs10, Cabp4,
Cntn5, Pdyn, Slc30a1, Tshz2, Dppa4, F2rl2, Pym1, Syk, Klkb1, Fam78b, Srp14, Mettl14, Cldn4, Tmco5a, Arvcf, Tmem117, Ubqln2, Olfm2, Cpne3, Ftmt, Hoxc6, Krt75, Fam76a, Hes7, Spag11b,
Bsdc1, Letm2, FAM205A, Zfp879, Kcnh8, Tapbp, Cftr, Pik3ap1, Zfand2a, Ccl17, Lrrtm2, Fbxl4, Prokr2, Hck, Akr1b1, Aff4, Brca1, Ptf1a, Rabif, Prop1, Brca2, Plac8, C17ORF74, Mob1a, Zfp661,
Catsper3, Ptch1, Pcdh18, Stx16, Gdf3, Ccne2, SULT1C3, Tmprss11f, Garnl3, Cdk2ap1, Prkca, LGALS9B, Slc1a6, Rgma, Apoc2, Cpsf2, Zfp82, Glce, Susd2, Golga5, Myo15a, Mospd1, Cpa4, Itga2b, C1ORF52,
Irx3, Dact2, ZNF566, Epyc, Sorcs1, Cimap1c, Fig4, Klhl14, Sh2d1b1, Nt5dc1, Tspan6, Spata9, Zc3hc1, Bex3, Hoxa3, Eras, Lgsn, Abcc12, Hoxc11, Tpbg, Brd3, Nrip2, Bbox1, Nmb, Esyt3,
Cdc50b, Myh7, Ftcd, Specc1l, Xirp1, Oprm1, Gng4, Actbl2, Gsta3, Pjvk, Ghr, Bcl6, Smpdl3a, Fggy, Tmem239, Kctd8, Bean1, Cd180, Sowahb, Mia2, Asb15, Pmepa1, Syn3, Stambpl1, L3mbtl1,
Bmp10, Stk11ip, Hoxb6, Fosl1, Vpreb3, Susd3, Marchf4, Patl1, Fastkd5, Cyb5d1, Doc2a, Pak4, Kcnmb1, Chaf1b, C11ORF73, Styxl1, Wt1, Dach1, Sox5, Gdpd3, Plp2, Tlr9, Srd5a3, Gata3, Ppl

Gene list: pregeniculate nucleus
